Gene list: L-amino acid transport
Species: Homo sapiens
Database: Harmonizome dataset GO Biological Process Annotations 2023
Description: The directed movement of L-enantiomer amino acids into, out of or within a cell, or between cells, by means of some agent such as a transporter or pore. (Gene Ontology, GO_0015807)
Link: http://amigo.geneontology.org/amigo/term/GO_0015807
Set type: biological process
Association: gene-biological process associations from curated gene annotations
Measurement: association by literature curation

Genes (27):
- SLC36A2 (solute carrier family 36 member 2)
- SFXN1 (sideroflexin 1)
- SLC36A1 (solute carrier family 36 member 1)
- SLC22A2 (solute carrier family 22 member 2)
- SLC1A3 (solute carrier family 1 member 3)
- SLC7A5 (solute carrier family 7 member 5)
- SLC6A17 (solute carrier family 6 member 17)
- SLC36A4 (solute carrier family 36 member 4)
- SLC47A1 (solute carrier family 47 member 1)
- SLC17A8 (solute carrier family 17 member 8)
- SLC38A2 (solute carrier family 38 member 2)
- SLC38A1 (solute carrier family 38 member 1)
- SLC1A1 (solute carrier family 1 member 1)
- SLC17A6 (solute carrier family 17 member 6)
- SLC32A1 (solute carrier family 32 member 1)
- CTNS (cystinosin, lysosomal cystine transporter)
- SLC7A8 (solute carrier family 7 member 8)
- SLC1A4 (solute carrier family 1 member 4)
- SLC36A3 (solute carrier family 36 member 3)
- SLC38A5 (solute carrier family 38 member 5)
- SLC6A20 (solute carrier family 6 member 20)
- SLC7A9 (solute carrier family 7 member 9)
- SLC38A3 (solute carrier family 38 member 3)
- SLC7A1 (solute carrier family 7 member 1)
- SLC6A9 (solute carrier family 6 member 9)
- SLC3A2 (solute carrier family 3 member 2)
- SLC7A11 (solute carrier family 7 member 11)
